Transcription factor: POU6F1 (POU class 6 homeobox 1)
Species: Homo sapiens
Database: ChEA3 tissue library, skin
Content: genes co-expressed with the factor in samples of this tissue

Co-expressed genes (300):
TRA2A, NACA3P, UBE2B, GAL3ST4, NACA4P, C1orf56, SMIM14, ZNF273, CTD-2290C23.1, CNTD1, CH507-9B2.9, ZC2HC1A, ZNF677, TFAP2C, SPAG16, RAB1A, CTD-2287O16.1, HNRNPH1, MEAF6, MANSC1, SRGAP2C, MYLK4, FAM153B, PCMTD1, AC025335.1,
AK7, CTD-2026D20.3, CCDC152, MPIG6B, USP6, PSMD5, IER3IP1, N4BP2L1, ACADL, RAB40B, SLC47A1, GLCCI1, PLAGL1, BRD3OS, ZNF345, SH3BP2, CHDH, CA13, PPP6C, SLC71A3P, ZFP14, ETFBKMT, NPY1R, PDCD4, LAPTM4A,
R3HDM2, NPTN, MRFAP1L1, KMT2E, ZNF599, GABARAPL2, RP1-278E11.3, MAP4K5, RABL2A, WTAP, ARGLU1, EIF4E, PHYHIPL, RFFL, MTMR11, VWC2, CLDN8, RP4-635E18.9, SSPN, FAM204A, TRPV1, TMBIM4, ID4, TUSC1, RP11-569G9.7,
STXBP3, AXIN2, RCOR3, PANK1, MBIP, RPL23, L3MBTL4, MAN1C1, SRRM1, FBXO3, ZFAND6, ANKRD46, RP11-35D5.4, POLR2M, GIPC2, EEF1AKMT2, MYB, FAM153A, TNFRSF13C, SHLD2P1, NEIL2, ZBTB18, CD1A, MAT2B, FAM221A,
GTF2IP1, FBLN7, SMNDC1, APCDD1, YTHDF2, MAF, VPS26A, C1orf52, TAL1, RAB14, BTC, GABPB2, ZNF224, SIAH1, PCMTD2, OTUD1, TBL1XR1, CDC37L1, GATM, GAS1, YPEL2, MMD, ZBTB43, SPCS1, RALA,
NDUFA5, RERGL, CD9, WIF1, RABL2B, TSNAX, ZNF548, INSYN2A, PGRMC2, RORB, FHIT, GLTP, CHPT1, UBE2E2, PPP1R2, MKRN1, ALG13, ULK2, UVSSA, KLHL26, ARPIN, PCDHGA8, ZNF662, TTC32, AC005251.3,
H3-3B, USP32P1, CD1E, CLDN16, SCARF1, SHOX2, PPP1CB, PPP4R3A, AADACL2, HSPA2, DIRAS3, RP5-1000K24.2, HECA, EBF1, C11orf71, COA5, SLC15A1, OTUD7A, RAB2B, CCL15-CCL14, NAP1L2, SUMO1, OR7E28P, TNFRSF19, CCR6,
SRSF2, C5orf15, LDB2, CACNB2, LRIG2, RAB6A, CNTNAP3B, TRIT1, TMPRSS11GP, CILK1, KCTD6, WBP2NL, LRIT2, AC006386.1, AC012005.1, ARHGAP12, TM2D1, EAF1, HIPK1, RP11-447H19.2, CD300LG, AC002310.17, GLB1L3, PCDHB4, DLG5,
KDM2B, KLRF2, CLEC2A, SNIP1, BTNL9, CPEB3, PSMG4, WDSUB1, PCDHB16, ANGPTL5, LRRC75A, HSF2, KCTD18, TMEM50B, MTHFD2L, RUNDC3B, RAB3D, CAMLG, TAPT1, CLCN3, BORCS7, MRPS10P2, PAN3, MT-CYB, DZANK1,
YTHDC1, GJA1, FBXW7, TM2D3, SS18L1, RNF149, MED4, TMEM14A, BCL11B, CFAP68, CNRIP1, PEX11B, PRR19, NPM1P41, TRAPPC6B, TOB2, CFHR1, LEPR, RAB21, IQANK1, TCF23, SUMO2, RAI2, SMPDL3A, PREPL,
ZNG1F, AL928654.7, CTC-451P13.1, FOXQ1, ENDOU, CTRC, COX20, OR51E2, KLF11, GNAI1, RAB33B, ZBTB25, CLPX, HOXA3, RNF212, CYP17A1, MOB1B, BMP7, HAL, TIFA, ZNF550, SLC22A5, ARF6, RAB28, CARD8,
ZNF785, BCL2L15, CDX4, LENG9, SEPTIN7, ZFAND4, CCL14, TOB1, CCL28, ZRANB2, RPL31P11, CYP21A2, AP006285.1, AP006285.2, BCL11A, STRC, GSTA4, OARD1, DGKB, ANKRD62P1, KRT77, UBA3, CDC42SE2, SLC22A3, ADH4
